# GO0006508 proteolysis

Organism: Mus musculus
Source: miEAA, miRWalk GO mature

microRNAs (41):
- mmu-let-7b-5p
- mmu-miR-122-5p
- mmu-miR-124-3p
- mmu-mir-132
- mmu-miR-132-3p
- mmu-miR-133a-3p
- mmu-miR-136-5p
- mmu-miR-140-5p
- mmu-miR-149-5p
- mmu-miR-15a-5p
- mmu-miR-17-5p
- mmu-miR-181a-5p
- mmu-miR-181b-5p
- mmu-miR-190a-5p
- mmu-miR-195a-5p
- mmu-miR-19b-3p
- mmu-miR-204-5p
- mmu-miR-212-3p
- mmu-miR-223-3p
- mmu-miR-24-3p
- mmu-miR-26a-5p
- mmu-miR-297a-5p
- mmu-miR-298-5p
- mmu-miR-29b-3p
- mmu-miR-29c-3p
- mmu-miR-301b-3p
- mmu-miR-30e-5p
- mmu-miR-320-3p
- mmu-miR-324-3p
- mmu-miR-328-3p
- mmu-miR-340-5p
- mmu-miR-34b-5p
- mmu-miR-362-5p
- mmu-miR-375-3p
- mmu-miR-382-5p
- mmu-miR-425-5p
- mmu-miR-503-5p
- mmu-miR-541-5p
- mmu-miR-758-3p
- mmu-miR-7b-5p
- mmu-miR-9-5p
